# centronuclear myopathy

Organism: Homo sapiens
Source: Alliance of Genome Resources disease annotations
Evidence codes: IEA electronic annotation

A congenital structural myopathy characterized by abnormally located nuclei in skeletal muscle cells. The nuclei are located in the center of the cell, instead of their normal location at the periphery.

Associated genes (10):
- DNM2 (dynamin 2): implicated via orthology, IEA based on Dnm2 (Mmu)
- KLHL31 (kelch like family member 31): implicated via orthology, IEA based on Klhl31 (Mmu)
- MTM1 (myotubularin 1): implicated via orthology, IEA based on Mtm1 (Mmu), mtm-1 (Cel), mtm1 (Dre)
- MTMR1 (myotubularin related protein 1): implicated via orthology, IEA based on mtm-1 (Cel)
- MTMR2 (myotubularin related protein 2): implicated via orthology, IEA based on mtm-1 (Cel)
- MTMR6 (myotubularin related protein 6): implicated via orthology, IEA based on mtm-6 (Cel)
- MTMR7 (myotubularin related protein 7): implicated via orthology, IEA based on mtm-6 (Cel)
- MTMR8 (myotubularin related protein 8): implicated via orthology, IEA based on mtm-6 (Cel)
- MTMR9 (myotubularin related protein 9): implicated via orthology, IEA based on mtm-9 (Cel)
- PLN (phospholamban): implicated via orthology, IEA based on Pln (Mmu)

Further genes annotated to more specific terms (12):
- MTMR14 (myotubularin related protein 14)
- MX1 (MX dynamin like GTPase 1)
- BIN2 (bridging integrator 2)
- GFER (growth factor, augmenter of liver regeneration)
- MTMR3 (myotubularin related protein 3)
- SPEG (striated muscle enriched protein kinase)
- CCDC78 (coiled-coil domain containing 78)
- BIN1 (bridging integrator 1)
- MTMR4 (myotubularin related protein 4)
- MAP3K20 (mitogen-activated protein kinase kinase kinase 20)
- AMPH (amphiphysin)
- MX2 (MX dynamin like GTPase 2)

Identifier: DOID:14717
Synonyms: centronuclear myopathies; MTM1; myotubular myopathies; myotubular myopathy; myotubular myopathy 1
Parent terms: is a congenital structural myopathy
Child terms with annotated genes: autosomal recessive centronuclear myopathy (6); autosomal dominant centronuclear myopathy (5); centronuclear myopathy X-linked (9)
